Organism: Homo sapiens
Source: ENCORI (starBase), predicted sites supported by Argonaute CLIP-seq

Targets (867):
AAK1, ABCG1, ABI2, ABL1, AC022826.2, AC087721.2, AC093512.2, AC097634.4, AC107871.1, ACAP2, ACLY, ACP1, ACTG1, ACVR2B, ADAM19, ADAR, ADAT2, ADCY9, ADD2, ADIPOR2, ADNP2, AEN, AFF1, AFF4, AGK,
AGO1, AGTPBP1, AHCTF1, AHCYL1, AHR, AHSA1, AIDA, AL035461.3, AL365205.1, ALDH3A2, ALDOA, ALPK3, AMFR, AMMECR1, ANKFY1, ANKIB1, ANKRD52, ANO6, ANP32E, ANXA1, AP002748.5, AP5B1, APBB2, APC, APLP2,
APPBP2, ARCN1, ARF3, ARFGEF2, ARHGAP29, ARHGAP35, ARHGEF12, ARID5B, ARL1, ARL10, ARL5B, ATG12, ATN1, ATP11C, ATP1B2, ATP2B4, ATP6V0B, ATP6V1G1, ATRX, ATXN1L, ATXN7L3B, AUTS2, AXL, B4GALT6, BAP1,
BAZ1A, BBS1, BCL2L1, BCL2L11, BEND4, BIRC6, BLCAP, BLTP3A, BMP2, BMPR2, BRCA1, BRD10, BRD3, BRD4, BRWD1, BSG, BTBD7, BTRC, C19orf12, C1orf116, C21orf91, C2orf68, C3orf38, C5, C6orf120,
CAAP1, CAB39, CADM3, CALD1, CALML4, CAMK2N1, CAMSAP3, CAPN2, CAPRIN2, CAVIN1, CBFA2T2, CBX5, CCDC47, CCNC, CCND1, CCND2, CCNJ, CCNT2, CCNY, CCNYL1, CCR7, CD302, CD46, CD59, CD68,
CD93, CDC42SE1, CDC50A, CDK5R1, CEBPA, CEBPG, CEMIP, CENPN, CEP170B, CFL2, CGGBP1, CHD9, CHKB-CPT1B, CHMP1A, CHMP3, CHST14, CHTF8, CIAPIN1, CKAP4, CLCC1, CLDN12, CLN8, CLOCK, CMIP, CMYA5,
CNOT6L, CNTN2, CNTNAP2, COA5, COL6A2, COPS2, COX11, COX15, COX19, CPEB3, CPNE3, CPT1B, CREB3L2, CREB5, CREBZF, CRKL, CRLF3, CRLS1, CROT, CRTC3, CSDE1, CSNK2A1, CSRNP3, CTIF, CTNNA1,
CYB561A3, CYTH1, DAAM1, DACT1, DAG1, DAP3, DBF4, DCAF12, DCAF7, DCBLD2, DCK, DCP2, DCTN1, DCTPP1, DDAH1, DDI2, DDX11, DDX51, DENND5B, DENND6A, DERPC, DESI2, DGKD, DHCR24, DIAPH1,
DICER1, DLAT, DLG1, DLGAP4, DMTN, DNAJB1, DNAJC10, DNAJC13, DNAJC6, DNAJC8, DNASE1L1, DNM1, DOCK5, DPH2, DPH3, DPP10, DR1, DST, DSTYK, DUSP3, DYNC1LI2, DYRK1A, EAF1, ECE1, EEF1AKMT3,
EEFSEC, EFHD2, EFNA1, EFNB2, EIF4EBP2, EIF4G2, EIF4H, EIF5, ELK4, ELL2, ELMO1, EMC1, EN2, ENG, ENOPH1, ENSA, EPB41L5, EPDR1, EPHA3, EPHA7, ERGIC1, ERLIN2, ETF1, ETS1, EXOC5,
EYA3, FAM107B, FAM117A, FAM219B, FANCI, FBXO11, FBXO31, FEM1B, FEN1, FGF2, FGFBP3, FHIP2A, FIGNL2, FILIP1L, FKBP4, FKBP5, FMNL3, FNDC3B, FOXJ3, FOXK1, FOXK2, FOXO1, FOXP1, FRK, FSTL1,
FSTL3, FYCO1, FYRD1, FZD4, FZD5, GABRA1, GALNT6, GAP43, GART, GAS1, GATD1, GDA, GDAP2, GET1, GFRA1, GIT2, GJA1, GJC1, GLG1, GLO1, GLUD1, GNA12, GNA13, GNAI2, GNG2,
GNPNAT1, GOLM1, GOT2, GPATCH8, GPM6B, GPR107, GPR161, GPR176, GPR180, GSDME, GSPT1, GTF3C6, GUCD1, GYS1, H2AC11, H2AZ2, H6PD, HACD2, HACD3, HAPSTR1, HARS1, HEATR5A, HEBP1, HECTD2, HIC2,
HMGCS1, HNRNPA1, HNRNPH3, HNRNPK, HOXB3, HS2ST1, HSPA12A, HTRA1, IFI44L, IGF1R, IGF2BP1, IL6ST, IRF2BP2, IRX2, ISL1, ITGA2, ITGA3, ITGAV, ITPRIPL2, ITSN1, JADE2, JCAD, JPT2, JUND, KCNJ10,
KCNK6, KCTD20, KCTD7, KDM5B, KDSR, KEAP1, KIAA1191, KIAA1549L, KIF1A, KIF3A, KIF3B, KIF5C, KLC2, KLF3, KLHL15, KLHL21, KLHL5, KLHL9, KLK4, KMT2A, KMT2D, KMT5B, KPNA6, LAMC1, LANCL1,
LAPTM5, LARP4B, LBH, LCOR, LDB3, LDHA, LDLRAD2, LEMD3, LETM1, LGALS8, LIFR, LIMK2, LIPG, LIX1L, LMBR1, LMNB2, LPAR3, LRRC20, LRRC58, LRRC59, LRRFIP2, LUC7L2, LXN, M6PR, MAFG,
MAFK, MAGOHB, MAP1B, MAP2, MAP3K20, MAP3K21, MAP4, MAP9, MAPK1, MAPKAP1, MAPKAPK3, MARF1, MARK2, MARS1, MARVELD1, MBIP, MBP, MCAM, MCFD2, MCL1, MECP2, MED13L, MEF2D, MEST, MET,
METAP2, METTL13, METTL16, MFF, MFSD12, MGAT4A, MGAT4B, MIEN1, MKI67, MLEC, MMD, MMP1, MN1, MORF4L2, MREG, MROH7-TTC4, MRPL35, MRPS16, MRRF, MSI2, MTAP, MTCL2, MTG2, MTX3, MXD1,
MXRA7, MYO1B, MYO5A, MYOM1, MYORG, N4BP3, NAB1, NCAPG, NCEH1, NCR3LG1, NDFIP2, NDRG3, NDST1, NDUFAF7, NEDD9, NEK6, NET1, NFAT5, NFATC2IP, NFIL3, NFX1, NFYA, NHSL3, NID1, NISCH,
NLGN2, NLN, NOTCH1, NPLOC4, NPM1, NPTN, NR1D2, NR1H2, NR2F2, NR3C1, NR4A1, NSRP1, NT5DC1, NT5DC3, NT5E, NTRK2, NUAK2, NUFIP2, NUMB, NUP188, NUP58, NUP62, NUSAP1, OLR1, PAFAH1B1,
PAFAH1B2, PAIP2, PAPOLA, PARD6B, PCBD1, PCDHGA1, PCDHGA10, PCDHGA11, PCDHGA12, PCDHGA2, PCDHGA3, PCDHGA4, PCDHGA5, PCDHGA6, PCDHGA7, PCDHGA8, PCDHGA9, PCDHGB1, PCDHGB2, PCDHGB3, PCDHGB4, PCDHGB5, PCDHGB6, PCDHGB7, PCDHGC3,
PCDHGC4, PCDHGC5, PCNA, PCNP, PCNX3, PDE10A, PDE4B, PDIA4, PDK1, PDPR, PDXK, PDZD2, PEAK1, PEBP1, PELI3, PEX19, PFAS, PGAP1, PGM2L1, PHC3, PHF21A, PHLDA1, PHLPP2, PI15, PIAS2,
PIGS, PIK3R1, PIK3R3, PIM2, PIP5K1A, PITPNM2, PKP4, PLAGL2, PLEKHA2, PLEKHH1, PLOD1, PLPP2, PM20D2, PMP22, POFUT1, POMK, PON2, PPARA, PPDPF, PPIG, PPM1F, PPP1CB, PPP1R12B, PPP2R1B, PPP6R2,
PPTC7, PRKAA2, PRKAR2A, PRRC2C, PRRG1, PSMA3, PSMD1, PTAR1, PTGES3, PTPN1, PTPN11, PTPN18, PTPRE, PTPRJ, PTTG1IP, PUS7L, QSOX2, RAB10, RAB11A, RAB11FIP1, RAB5IF, RANBP10, RAP1A, RAP1B, RAP2C,
RAPGEF5, RAPH1, RASGRP1, RASSF5, RBFOX2, RBM12, RBM14, RBM26, RBM47, RBX1, RC3H1, RCC2, RCN1, RDH10, REEP5, REST, RFC1, RFLNB, RFNG, RGS4, RHOB, RIC1, RICTOR, RIMOC1, RIMS4,
RIT1, RLIG1, RNASEL, RNF144A, RPL13, RPL13A, RPL15, RPN2, RPS6KA3, RSL1D1, RTF1, RTL10, RUNX1, S1PR1, SACK1H, SARM1, SATB2, SAV1, SBDS, SCAMP1, SCAMP5, SCD, SCML1, SDAD1, SDC1,
SEC24B, SEC61A1, SEL1L, SELENOF, SELENOT, SEPTIN2, SERBP1, SERINC3, SERP1, SERPINE1, SESTD1, SETD5, SETD7, SEZ6, SF3A1, SFSWAP, SFT2D3, SGCB, SGMS2, SH2B3, SH3GLB2, SH3KBP1, SH3PXD2A, SH3PXD2B, SHANK3,
SIK1, SIN3B, SIRPA, SKIDA1, SLAIN2, SLC19A2, SLC1A4, SLC22A23, SLC26A1, SLC35A4, SLC37A3, SLC38A1, SLC38A2, SLC5A3, SLC6A6, SLC7A1, SLC7A11, SLC7A6OS, SLC8A1, SLF2, SLITRK6, SMAD5, SMC1A, SMO, SNX30,
SOBP, SOX6, SOX7, SPAG9, SPATA2, SPATS2L, SPRY4, SPTLC2, SRC, SRSF11, SRSF2, SRSF3, SSH2, SSR3, SSTR1, ST8SIA3, STARD9, STAU1, STEAP2, STK35, STK40, STX1A, SUCO, SULF2, SUSD6,
SV2B, SYF2, SYNCRIP, SYPL1, TAB3, TACC1, TACSTD2, TADA2B, TAF5L, TAGLN, TANC1, TANC2, TAOK2, TASOR, TBCK, TBL1XR1, TBX3, TCF12, TCF3, TCF4, TCHP, TCP11L2, TENT4A, TGFBR2, TGIF2-RAB5IF,
TGOLN2, THAP6, THBS1, THRAP3, THSD4, THUMPD1, TIMM23, TIMP2, TLCD5, TLE4, TMED4, TMEM135, TMEM141, TMEM18, TMEM245, TMEM65, TMX3, TNFRSF10D, TNPO1, TNRC6B, TOMM40, TOMM6, TOP1, TOR1AIP1, TOR1B,
TP53INP1, TPM4, TPP1, TRA2B, TRIM25, TRIP12, TRMU, TSKU, TSPAN3, TTC4, TTN, TTYH3, TULP4, TUSC2, TXNRD1, UBAC1, UBE2A, UBE2H, UBE2K, UBE2Q1, UBE2W, UBE3B, UBFD1, UBR5, UBXN7,
UGDH, USP38, USP8, USP9X, VAMP3, VASH1, VEZF1, VIM, VKORC1L1, VMA21, VMP1, VPS13C, VPS35, VPS37B, VPS37C, VSTM2A, WARS1, WASF3, WASL, WDCP, WDHD1, WDR20, WDR75, WLS, WNT5A,
WSB2, XBP1, XIRP2, XPNPEP3, XPO1, YOD1, YPEL2, YRDC, YTHDC1, YWHAB, YWHAQ, ZBTB24, ZBTB34, ZC3HAV1L, ZCCHC24, ZDHHC2, ZDHHC9, ZFHX3, ZFP36L2, ZHX1, ZKSCAN1, ZMIZ2, ZNF189, ZNF197, ZNF260,
ZNF263, ZNF281, ZNF317, ZNF33B, ZNF451, ZNF500, ZNF503, ZNF507, ZNF512B, ZNF561, ZNF587, ZNF652, ZNF655, ZNF704, ZNF706, ZNF746, ZYG11B

microRNA: hsa-miR-1269a
